Gene set: MRC2
Species: Homo sapiens
Database: Enrichr library BioPlex 2017
Set type: proteins that physically interact with the named protein or belong to its complex
Resource: http://bioplex.hms.harvard.edu/

Genes (12):
CER1, KNG1, LGALS3, LGALS8, LGALS9, LMAN2L, LYZL2, SCGB1D1, ST8SIA4, TAFA3, TAFA4, TALDO1
